# cetp

Organism: Homo sapiens
Source: Harmonizome dataset GeneRIF Biological Term Annotations
Set type: biological term
Association: gene-biological term associations from literature-supported statements describing functions of genes
Measurement: association by literature curation

cholesteryl ester transfer protein, plasma. The protein encoded by this gene is found in plasma, where it is involved in the transfer of cholesteryl ester from high density lipoprotein (HDL) to other lipoproteins. Defects in this gene are a cause of hyperalphalipoproteinemia 1 (HALP1). Two transcript variants encoding different isoforms have been found for this gene. [provided by RefSeq, Oct 2013] (NCBI Entrez Gene Database, 1071)

Genes (34):
- ABCA1 (ATP binding cassette subfamily A member 1)
- ABCB1 (ATP binding cassette subfamily B member 1)
- ABCG1 (ATP binding cassette subfamily G member 1)
- ACE (angiotensin I converting enzyme)
- APOA1 (apolipoprotein A1)
- APOA2 (apolipoprotein A2)
- APOB (apolipoprotein B)
- APOC1 (apolipoprotein C1)
- APOE (apolipoprotein E)
- CETP (cholesteryl ester transfer protein)
- CRP (C-reactive protein)
- CYP7A1 (cytochrome P450 family 7 subfamily A member 1)
- ESR1 (estrogen receptor 1)
- GALNT2 (polypeptide N-acetylgalactosaminyltransferase 2)
- HBA1 (hemoglobin subunit alpha 1)
- HDLC3 (High density lipoprotein cholesterol, low serum, 3)
- HMGCR (3-hydroxy-3-methylglutaryl-CoA reductase)
- INS (insulin)
- KCNE1 (potassium voltage-gated channel subfamily E regulatory subunit 1)
- LCAT (lecithin-cholesterol acyltransferase)
- LIPC (lipase C, hepatic type)
- LIPG (lipase G, endothelial type)
- LPL (lipoprotein lipase)
- NFKB2 (nuclear factor kappa B subunit 2)
- NOS3 (nitric oxide synthase 3)
- NR1H3 (nuclear receptor subfamily 1 group H member 3)
- NR1H4 (nuclear receptor subfamily 1 group H member 4)
- PLA2G2A (phospholipase A2 group IIA)
- PLA2G7 (phospholipase A2 group VII)
- PLTP (phospholipid transfer protein)
- PON1 (paraoxonase 1)
- SCARB1 (scavenger receptor class B member 1)
- SP1 (Sp1 transcription factor)
- SP3 (Sp3 transcription factor)
